Gene list: Sensory perception of taste
Species: Homo sapiens
Database: Harmonizome dataset Reactome Pathways 2024
Description: The series of events required for an organism to receive a gustatory stimulus, convert it to a molecular signal, and recognize and characterize the signal. Gustation involves the direct detection of chemical composition, usually through contact with chemoreceptor cells. This is a neurological process. (Gene Ontology, GO_0050909)
Link: https://reactome.org/PathwayBrowser/#/R-HSA-9717189
Set type: pathway
Association: protein-pathway associations from curated pathways
Measurement: association by literature curation

Genes (47):
TAS2R38, GNB1, SCN1B, TAS1R1, TAS2R8, SCN2A, GNB3, TAS2R30, TAS2R31, TAS2R5, TRPM4, TAS2R4, TAS2R40, SCNN1B, TAS1R3, TAS2R20, SCNN1G, TAS2R50, SCNN1D, SCNN1A, TAS2R39, KCNJ2, GNAT3, SCN2B, TAS2R13,
CALHM1, GNG13, TAS1R2, TAS2R43, SCN4B, ITPR3, TAS2R41, TAS2R46, GRM4, TRPM5, CALHM3, PLCB2, TAS2R16, TAS2R3, SCN9A, TAS2R10, TAS2R14, SCN3A, TAS2R1, TAS2R7, OTOP1, GRM1
